# protein kinase binding (GO:0019901) (part 2 of 2)

Organism: Homo sapiens
Source: miEAA, GO Annotations indirect mature

microRNAs, continued:
hsa-miR-1277-3p hsa-miR-5009-5p hsa-miR-4290 hsa-miR-23a-3p hsa-miR-3177-5p hsa-miR-380-5p hsa-miR-3157-5p hsa-miR-211-3p hsa-miR-3176 hsa-miR-3200-5p hsa-miR-1-5p hsa-miR-7856-5p hsa-miR-6133 hsa-miR-570-3p hsa-miR-5010-5p hsa-miR-451a hsa-miR-579-3p hsa-miR-6744-3p hsa-miR-4659a-3p hsa-miR-501-3p hsa-miR-6807-5p hsa-miR-4311 hsa-miR-3942-3p hsa-miR-640 hsa-miR-133a-5p
hsa-let-7a-3p hsa-miR-6888-5p hsa-miR-143-3p hsa-miR-6741-5p hsa-miR-3154 hsa-miR-6765-3p hsa-miR-6751-5p hsa-miR-138-2-3p hsa-miR-4520-2-3p hsa-miR-668-3p hsa-miR-8083 hsa-miR-4450 hsa-miR-6090 hsa-miR-17-3p hsa-miR-127-3p hsa-miR-3651 hsa-miR-3678-3p hsa-miR-152-5p hsa-miR-1468-3p hsa-miR-330-3p hsa-miR-6866-3p hsa-miR-548az-3p hsa-miR-3118 hsa-miR-4493 hsa-miR-3158-3p
hsa-miR-6748-5p hsa-miR-4761-3p hsa-miR-520f-5p hsa-miR-3165 hsa-miR-6767-3p hsa-miR-6819-5p hsa-miR-466 hsa-miR-4693-5p hsa-miR-4671-5p hsa-miR-4697-3p hsa-miR-6821-3p hsa-miR-7844-5p hsa-miR-548bb-5p hsa-miR-1295b-5p hsa-miR-4300 hsa-miR-2276-3p hsa-miR-548ad-5p hsa-miR-6806-3p hsa-miR-6836-5p hsa-miR-3137 hsa-miR-4302 hsa-miR-8066 hsa-miR-1278 hsa-miR-548aj-3p hsa-miR-548ap-5p
hsa-miR-6822-5p hsa-miR-376c-3p hsa-miR-190a-5p hsa-miR-6716-5p hsa-miR-4436b-5p hsa-miR-889-3p hsa-miR-4679 hsa-miR-298 hsa-miR-378h hsa-miR-569 hsa-miR-520a-3p hsa-miR-199b-3p hsa-miR-493-5p hsa-miR-6733-5p hsa-miR-513a-3p hsa-miR-4771 hsa-miR-6808-5p hsa-miR-148a-3p hsa-miR-1185-2-3p hsa-miR-503-3p hsa-miR-2682-3p hsa-miR-623 hsa-miR-3940-3p hsa-miR-6862-5p hsa-miR-6893-5p
hsa-miR-5692a hsa-miR-3193 hsa-miR-548ae-3p hsa-miR-323a-3p hsa-miR-4497 hsa-miR-4773 hsa-miR-509-3-5p hsa-miR-126-5p hsa-miR-4305 hsa-miR-495-3p hsa-miR-4770 hsa-miR-873-3p hsa-miR-130b-5p hsa-miR-523-5p hsa-miR-8089 hsa-miR-4772-5p hsa-miR-6750-3p hsa-miR-4652-5p hsa-miR-4720-3p hsa-miR-3156-3p hsa-miR-670-5p hsa-miR-6856-3p hsa-miR-539-3p hsa-miR-449c-5p hsa-miR-3668
hsa-miR-6507-5p hsa-miR-5688 hsa-miR-4639-3p hsa-miR-450b-5p hsa-miR-4472 hsa-miR-1255b-5p hsa-miR-3934-3p hsa-miR-660-3p hsa-miR-1267 hsa-miR-6512-5p hsa-miR-4301 hsa-miR-4456 hsa-miR-22-3p hsa-miR-3123 hsa-miR-4435 hsa-miR-3134 hsa-miR-496 hsa-miR-6883-5p hsa-miR-660-5p hsa-miR-641 hsa-miR-4264 hsa-miR-6775-5p hsa-miR-583 hsa-miR-4712-5p hsa-miR-4516
hsa-miR-4744 hsa-miR-365a-5p hsa-miR-548ar-3p hsa-miR-648 hsa-miR-4799-5p hsa-miR-628-5p hsa-miR-4749-5p hsa-miR-410-5p hsa-miR-27b-3p hsa-miR-1323 hsa-miR-4726-3p hsa-miR-4441 hsa-miR-1229-3p hsa-miR-6729-5p hsa-miR-1251-5p hsa-miR-664b-5p hsa-miR-4531 hsa-miR-877-3p hsa-miR-548aw hsa-miR-7154-3p hsa-miR-5681b hsa-miR-511-5p hsa-miR-195-5p hsa-miR-15b-5p hsa-miR-149-3p
hsa-miR-5009-3p hsa-miR-6769b-3p hsa-miR-4708-3p hsa-miR-5702 hsa-miR-6129 hsa-miR-766-3p hsa-miR-6079 hsa-miR-4501 hsa-miR-4430 hsa-miR-6514-3p hsa-miR-5697 hsa-miR-1251-3p hsa-miR-4801 hsa-miR-202-5p hsa-miR-3199 hsa-miR-369-5p hsa-miR-6128 hsa-miR-1227-3p hsa-miR-6754-5p hsa-miR-4684-3p hsa-miR-6788-3p hsa-miR-548u hsa-miR-519b-3p hsa-miR-8061 hsa-miR-197-5p
hsa-miR-3663-3p hsa-miR-616-5p hsa-miR-4468 hsa-miR-941 hsa-miR-3155b hsa-let-7g-3p hsa-miR-1271-5p hsa-miR-376a-5p hsa-miR-4662a-3p hsa-miR-2467-3p hsa-miR-378d hsa-miR-4649-5p hsa-miR-383-5p hsa-miR-6086 hsa-miR-6780a-3p hsa-miR-6503-5p hsa-miR-3679-5p hsa-miR-4433b-3p hsa-miR-4780 hsa-miR-4765 hsa-miR-942-3p hsa-miR-4455 hsa-miR-4458 hsa-miR-6084 hsa-miR-4275
hsa-miR-4460 hsa-miR-6845-5p hsa-miR-5582-3p hsa-miR-3117-3p hsa-miR-302f hsa-miR-556-3p hsa-miR-6732-5p hsa-miR-33a-3p hsa-miR-3201 hsa-miR-545-5p hsa-miR-433-5p hsa-miR-1226-5p hsa-miR-4308 hsa-miR-4681 hsa-miR-4434 hsa-miR-520c-5p hsa-miR-4537 hsa-miR-106a-5p hsa-miR-548aj-5p hsa-miR-4752 hsa-miR-329-3p hsa-miR-1179 hsa-miR-218-1-3p hsa-miR-6770-5p hsa-miR-4781-5p
hsa-miR-6851-3p hsa-miR-670-3p hsa-miR-122-3p hsa-miR-548b-5p hsa-miR-592 hsa-miR-324-3p hsa-miR-7161-5p hsa-miR-6516-3p hsa-miR-3658 hsa-miR-8053 hsa-miR-30e-3p hsa-miR-1268a hsa-miR-92b-5p hsa-miR-490-5p hsa-miR-205-3p hsa-miR-1289 hsa-miR-6861-5p hsa-miR-4680-3p hsa-miR-1226-3p hsa-miR-515-5p hsa-miR-505-3p hsa-miR-519e-3p hsa-miR-3922-5p hsa-miR-3127-3p hsa-miR-6729-3p
hsa-miR-504-5p hsa-miR-4422 hsa-miR-6781-3p hsa-miR-4484 hsa-miR-548q hsa-miR-7843-5p hsa-miR-4715-5p hsa-miR-3065-3p hsa-miR-181b-3p hsa-miR-4686 hsa-miR-2909 hsa-miR-2681-3p hsa-miR-3166 hsa-miR-3161 hsa-miR-4699-5p hsa-miR-6507-3p hsa-miR-1264 hsa-miR-4678 hsa-miR-200c-3p hsa-miR-573 hsa-miR-892b hsa-miR-6515-3p hsa-miR-371a-5p hsa-miR-29a-5p hsa-miR-521
hsa-miR-7113-3p hsa-miR-520e-3p hsa-miR-589-3p hsa-miR-378b hsa-miR-299-3p hsa-miR-6790-3p hsa-miR-891a-3p hsa-miR-4731-5p hsa-miR-651-5p hsa-miR-103a-3p hsa-miR-302a-5p hsa-miR-6853-3p hsa-miR-1296-3p hsa-miR-4700-5p hsa-miR-7152-3p hsa-miR-335-5p hsa-miR-568 hsa-miR-7160-3p hsa-miR-6076 hsa-miR-4691-3p hsa-miR-3666 hsa-miR-98-3p hsa-miR-548ah-5p hsa-miR-6791-3p hsa-miR-6802-5p
hsa-miR-6793-3p hsa-miR-196a-5p hsa-miR-3167 hsa-miR-512-3p hsa-miR-4666a-3p hsa-miR-378a-5p hsa-miR-19b-3p hsa-miR-3139 hsa-miR-136-3p hsa-miR-4267 hsa-miR-6793-5p hsa-miR-4509 hsa-miR-612 hsa-miR-30a-5p hsa-miR-6762-5p hsa-miR-411-5p hsa-miR-656-3p hsa-miR-324-5p hsa-miR-1297 hsa-miR-4489 hsa-miR-4713-3p hsa-miR-6727-3p hsa-miR-6877-3p hsa-miR-1290 hsa-miR-5006-3p
hsa-miR-522-5p hsa-miR-5584-3p hsa-miR-5003-5p hsa-miR-28-5p hsa-miR-340-3p hsa-miR-6511a-5p hsa-miR-98-5p hsa-miR-4703-3p hsa-miR-6796-3p hsa-miR-3913-5p hsa-miR-5590-5p hsa-miR-6858-5p hsa-miR-6878-5p hsa-miR-6815-5p hsa-miR-3913-3p hsa-miR-3173-5p hsa-miR-548au-5p hsa-miR-6773-3p hsa-miR-744-5p hsa-miR-548ao-5p hsa-miR-548j-3p hsa-miR-6873-3p hsa-miR-6502-5p hsa-miR-4518 hsa-miR-301a-5p
hsa-miR-3689e hsa-miR-7111-3p hsa-miR-7160-5p hsa-miR-92a-3p hsa-miR-4638-5p hsa-miR-6728-5p hsa-miR-4504 hsa-miR-8081 hsa-miR-6808-3p hsa-miR-6852-5p hsa-miR-3132 hsa-miR-548g-3p hsa-miR-527 hsa-miR-491-5p hsa-miR-6890-5p hsa-let-7g-5p hsa-miR-372-3p hsa-miR-876-3p hsa-miR-1262 hsa-miR-5589-5p hsa-miR-5195-3p hsa-miR-503-5p hsa-miR-615-3p hsa-miR-558 hsa-miR-3976
hsa-miR-6803-3p hsa-miR-4733-3p hsa-miR-4477b hsa-miR-3609 hsa-miR-3124-3p hsa-miR-218-5p hsa-miR-615-5p hsa-miR-1909-3p hsa-miR-4425 hsa-miR-6853-5p hsa-miR-16-1-3p hsa-miR-425-5p hsa-miR-422a hsa-miR-4634 hsa-miR-4800-5p hsa-miR-6511a-3p hsa-miR-6787-3p hsa-miR-3677-5p hsa-miR-186-3p hsa-miR-4420 hsa-miR-3619-5p hsa-miR-4478 hsa-miR-548t-5p hsa-miR-549a-3p hsa-miR-100-5p
hsa-miR-4714-3p hsa-miR-6892-3p hsa-miR-6832-3p hsa-miR-4438 hsa-miR-193a-3p hsa-miR-24-1-5p hsa-miR-1324 hsa-miR-4644 hsa-miR-6787-5p hsa-miR-483-3p hsa-miR-130a-5p hsa-miR-6875-5p hsa-miR-6081 hsa-miR-6764-3p hsa-miR-4694-3p hsa-miR-26a-1-3p hsa-miR-2115-5p hsa-miR-548s hsa-miR-365b-5p hsa-miR-2276-5p hsa-miR-4286 hsa-miR-520d-5p hsa-miR-23b-5p hsa-miR-595 hsa-miR-7157-3p
hsa-miR-6499-5p hsa-miR-548b-3p hsa-miR-5580-3p hsa-miR-548m hsa-miR-139-3p hsa-miR-6870-3p hsa-miR-1205 hsa-miR-6742-3p hsa-miR-4467 hsa-miR-4280 hsa-miR-3189-3p hsa-miR-2116-3p hsa-miR-4429 hsa-miR-4790-5p hsa-miR-920 hsa-miR-4663 hsa-miR-6731-5p hsa-miR-29b-2-5p hsa-miR-4270 hsa-miR-200b-5p hsa-miR-124-3p hsa-miR-1258 hsa-miR-6073 hsa-miR-3141 hsa-miR-4779
hsa-miR-4659b-5p hsa-miR-6736-5p hsa-miR-548aq-5p hsa-miR-6873-5p hsa-miR-744-3p hsa-miR-4268 hsa-miR-6859-5p hsa-miR-711 hsa-miR-582-3p hsa-miR-4535 hsa-miR-197-3p hsa-miR-3192-5p hsa-miR-544a hsa-miR-193a-5p hsa-miR-4772-3p hsa-miR-374c-3p hsa-miR-3660 hsa-miR-140-5p hsa-miR-1827 hsa-miR-7114-5p hsa-miR-3692-5p hsa-miR-4757-5p hsa-miR-7854-3p hsa-miR-7-1-3p hsa-miR-3133
hsa-miR-4253 hsa-miR-506-3p hsa-miR-3620-3p hsa-miR-4803 hsa-miR-1236-5p hsa-miR-4261 hsa-miR-4676-5p hsa-miR-1268b hsa-miR-4304 hsa-miR-3187-5p hsa-miR-338-5p hsa-miR-382-5p hsa-miR-6871-5p hsa-miR-6843-3p hsa-miR-6819-3p hsa-miR-429 hsa-miR-664a-3p hsa-miR-377-3p hsa-miR-20a-3p hsa-miR-6746-5p hsa-miR-4668-5p hsa-miR-486-5p hsa-miR-5007-5p hsa-miR-6844 hsa-miR-4736
hsa-miR-578 hsa-miR-6790-5p hsa-miR-6812-3p hsa-miR-6500-3p hsa-miR-5191 hsa-miR-8079 hsa-miR-532-3p hsa-miR-551b-3p hsa-miR-548ag hsa-miR-1243 hsa-miR-7973 hsa-miR-4721 hsa-miR-196a-3p hsa-miR-5189-5p hsa-miR-550b-2-5p hsa-miR-654-5p hsa-miR-4768-5p hsa-miR-412-3p hsa-miR-4524a-3p hsa-miR-6769a-5p hsa-miR-214-3p hsa-miR-4777-5p hsa-miR-4756-5p hsa-miR-3190-5p hsa-miR-761
hsa-miR-3116 hsa-miR-34b-3p hsa-miR-6515-5p hsa-miR-208b-5p hsa-miR-1249-5p hsa-miR-548ab hsa-miR-5586-5p hsa-miR-1234-3p hsa-miR-6891-5p hsa-miR-3188 hsa-miR-4774-5p hsa-miR-1910-3p hsa-miR-432-3p hsa-miR-4426 hsa-miR-10a-5p hsa-miR-124-5p hsa-miR-627-5p hsa-miR-3944-5p hsa-miR-3187-3p hsa-miR-6885-3p hsa-miR-29a-3p hsa-miR-9-3p hsa-miR-548j-5p hsa-miR-145-3p hsa-miR-497-3p
hsa-miR-7975 hsa-miR-7977 hsa-miR-1207-3p hsa-miR-4433b-5p hsa-miR-5100 hsa-miR-634 hsa-miR-488-3p hsa-miR-3191-3p hsa-miR-194-5p hsa-miR-548x-5p hsa-miR-2114-3p hsa-miR-130a-3p hsa-miR-6879-3p hsa-miR-365a-3p hsa-miR-1180-3p hsa-miR-499b-5p hsa-miR-4753-5p hsa-let-7i-3p hsa-miR-138-1-3p hsa-miR-567 hsa-miR-3912-3p hsa-miR-4719 hsa-miR-1263 hsa-miR-6738-5p hsa-miR-1914-5p
hsa-miR-624-3p hsa-miR-8054 hsa-miR-5585-3p hsa-miR-4796-5p hsa-miR-5571-3p hsa-miR-4639-5p hsa-miR-363-3p hsa-miR-6797-3p hsa-miR-15a-3p hsa-miR-6814-5p hsa-miR-6788-5p hsa-miR-555 hsa-miR-6769a-3p hsa-miR-2053 hsa-miR-5591-5p hsa-miR-4318 hsa-miR-6809-3p hsa-miR-5006-5p hsa-miR-4500 hsa-miR-6882-3p hsa-miR-6506-5p hsa-miR-423-3p hsa-miR-6776-3p hsa-miR-6895-5p hsa-miR-8057
hsa-miR-6510-5p hsa-miR-186-5p hsa-miR-3162-5p hsa-miR-6864-5p hsa-miR-1265 hsa-miR-3144-5p hsa-miR-3928-5p hsa-miR-8485 hsa-miR-371b-3p hsa-miR-6760-5p hsa-miR-6827-3p hsa-miR-302b-5p hsa-miR-3194-5p hsa-miR-379-5p hsa-miR-708-3p hsa-miR-338-3p hsa-miR-5196-5p hsa-miR-526a-5p hsa-miR-200b-3p hsa-miR-3173-3p hsa-miR-940 hsa-miR-4258 hsa-miR-33b-5p hsa-miR-378e hsa-miR-597-5p
hsa-miR-580-3p hsa-miR-8060 hsa-miR-548bb-3p hsa-miR-1273h-5p hsa-miR-6881-3p hsa-miR-4251 hsa-miR-6739-5p hsa-miR-4471 hsa-miR-1283 hsa-miR-4804-5p hsa-miR-4640-5p hsa-miR-4797-5p hsa-miR-4669 hsa-miR-23c hsa-miR-765 hsa-miR-4668-3p hsa-miR-3911 hsa-miR-450a-2-3p hsa-miR-4294 hsa-miR-6835-3p hsa-miR-181c-5p hsa-miR-541-3p hsa-miR-4536-5p hsa-miR-548h-3p hsa-miR-6781-5p
hsa-miR-342-5p hsa-miR-4534 hsa-miR-4781-3p hsa-miR-2054 hsa-miR-519d-3p hsa-miR-135a-5p hsa-miR-454-5p hsa-miR-6811-3p hsa-miR-6893-3p hsa-miR-1178-5p hsa-miR-7159-5p hsa-miR-1976 hsa-miR-4732-3p hsa-miR-576-5p hsa-miR-409-3p hsa-miR-302b-3p hsa-miR-3149 hsa-miR-122b-3p hsa-miR-4511 hsa-miR-3915 hsa-miR-770-5p hsa-miR-3162-3p hsa-miR-6894-3p hsa-miR-6810-5p hsa-miR-6508-3p
hsa-miR-3934-5p hsa-miR-10b-3p hsa-miR-1193 hsa-miR-1307-3p hsa-miR-548an hsa-miR-624-5p hsa-miR-1915-5p hsa-miR-7110-5p hsa-miR-4673 hsa-miR-6826-3p hsa-miR-6803-5p hsa-miR-181b-2-3p hsa-miR-589-5p hsa-miR-627-3p hsa-miR-5192 hsa-miR-4755-5p hsa-miR-3652 hsa-miR-1207-5p hsa-miR-3119 hsa-miR-221-5p hsa-miR-873-5p hsa-miR-4733-5p hsa-miR-4689 hsa-miR-5699-3p hsa-miR-7106-3p
hsa-miR-1298-5p hsa-miR-4760-5p hsa-miR-5193 hsa-miR-4536-3p hsa-let-7f-2-3p hsa-miR-6880-5p hsa-miR-4737 hsa-miR-34b-5p hsa-miR-1236-3p hsa-miR-7855-5p hsa-miR-3921 hsa-miR-3152-5p hsa-miR-4328 hsa-miR-151a-3p hsa-miR-6854-3p hsa-let-7f-5p hsa-miR-3117-5p hsa-miR-3194-3p hsa-miR-4272 hsa-miR-328-3p hsa-miR-596 hsa-miR-6870-5p hsa-miR-6813-5p hsa-miR-518a-5p hsa-miR-509-5p
hsa-miR-891b hsa-miR-513b-5p hsa-miR-198 hsa-miR-6841-5p hsa-miR-1301-3p hsa-miR-758-3p hsa-miR-93-5p hsa-let-7b-3p hsa-miR-30c-5p hsa-miR-6826-5p hsa-miR-6769b-5p hsa-miR-6865-3p hsa-miR-584-3p hsa-miR-7157-5p hsa-miR-8070 hsa-miR-1245b-5p hsa-miR-519c-5p hsa-miR-4725-5p hsa-miR-7158-3p hsa-miR-302c-5p hsa-miR-6499-3p hsa-miR-6503-3p hsa-miR-4652-3p hsa-miR-561-5p hsa-miR-4530
hsa-miR-4307 hsa-miR-4322 hsa-miR-1246 hsa-miR-6757-5p hsa-miR-345-3p hsa-miR-6785-5p hsa-miR-633 hsa-miR-30e-5p hsa-miR-4664-5p hsa-miR-639 hsa-miR-7151-3p hsa-miR-593-3p hsa-miR-8069 hsa-let-7a-2-3p hsa-miR-4727-5p hsa-miR-6748-3p hsa-miR-6730-3p hsa-miR-5572 hsa-miR-939-5p hsa-miR-6827-5p hsa-miR-892a hsa-miR-1915-3p hsa-miR-7853-5p hsa-miR-6124 hsa-miR-3128
hsa-miR-192-3p hsa-miR-5003-3p hsa-miR-223-3p hsa-miR-3122 hsa-miR-4717-3p hsa-miR-7114-3p hsa-miR-6755-5p hsa-miR-6876-5p hsa-miR-6894-5p hsa-miR-454-3p hsa-miR-519a-3p hsa-miR-4707-5p hsa-miR-6828-3p hsa-miR-6739-3p hsa-miR-193b-5p hsa-miR-8080 hsa-miR-625-3p hsa-miR-7153-3p hsa-miR-6779-5p hsa-miR-6876-3p hsa-miR-4753-3p hsa-miR-590-3p hsa-miR-5007-3p hsa-miR-6852-3p hsa-miR-30c-2-3p
hsa-miR-548av-3p hsa-miR-5689 hsa-miR-6854-5p hsa-miR-4701-5p hsa-miR-208b-3p hsa-miR-4653-3p hsa-miR-1343-5p hsa-miR-548ai hsa-miR-7151-5p hsa-miR-520b-3p hsa-miR-7155-3p hsa-miR-223-5p hsa-miR-4476 hsa-miR-619-3p hsa-miR-1249-3p hsa-miR-4687-5p hsa-miR-3679-3p hsa-miR-4793-3p hsa-miR-484 hsa-miR-3131 hsa-miR-1225-5p hsa-miR-4743-3p hsa-miR-211-5p hsa-miR-6851-5p hsa-miR-663b
hsa-miR-374c-5p hsa-miR-6745 hsa-miR-4716-3p hsa-miR-6796-5p hsa-miR-6733-3p hsa-miR-320b hsa-miR-6823-5p hsa-miR-204-3p hsa-miR-3688-3p hsa-miR-433-3p hsa-miR-4675 hsa-miR-4688 hsa-miR-4659a-5p hsa-miR-1825 hsa-miR-4529-3p hsa-miR-548e-5p hsa-miR-4475 hsa-miR-6738-3p hsa-miR-3945 hsa-miR-134-5p hsa-miR-5692c hsa-miR-6872-3p hsa-miR-491-3p hsa-miR-759 hsa-miR-3185
hsa-miR-597-3p hsa-miR-6789-3p hsa-miR-4741 hsa-miR-204-5p hsa-miR-222-3p hsa-miR-524-3p hsa-miR-3680-5p hsa-miR-3622b-3p hsa-miR-657 hsa-miR-378f hsa-miR-520g-5p hsa-miR-4746-3p hsa-miR-6747-5p hsa-miR-4769-5p hsa-miR-2113 hsa-miR-516a-3p hsa-miR-1287-3p hsa-miR-145-5p hsa-miR-501-5p hsa-miR-3665 hsa-miR-518e-5p hsa-miR-3689b-5p hsa-miR-5707 hsa-miR-548y hsa-miR-4667-3p
hsa-miR-302d-3p hsa-miR-4632-3p hsa-miR-216a-3p hsa-miR-1224-5p hsa-miR-6726-3p hsa-miR-7158-5p hsa-miR-3622a-3p hsa-miR-3153 hsa-miR-4281 hsa-miR-500b-3p hsa-miR-4646-3p hsa-miR-3925-5p hsa-miR-3912-5p hsa-miR-6837-5p hsa-miR-423-5p hsa-miR-323a-5p hsa-miR-4269 hsa-miR-367-5p hsa-miR-511-3p hsa-miR-2115-3p hsa-miR-4252 hsa-miR-942-5p hsa-miR-548at-5p hsa-miR-4289 hsa-miR-548k
hsa-miR-4291 hsa-miR-541-5p hsa-miR-644a hsa-miR-602 hsa-miR-5703 hsa-miR-4481 hsa-miR-6882-5p hsa-miR-3924 hsa-miR-4492 hsa-miR-4766-5p hsa-miR-4482-3p hsa-miR-6511b-3p hsa-miR-638 hsa-miR-4732-5p hsa-miR-4759 hsa-miR-1199-3p hsa-miR-4480 hsa-miR-652-5p hsa-miR-5000-3p hsa-miR-4508 hsa-miR-4785 hsa-miR-514b-3p hsa-miR-4528 hsa-miR-3125 hsa-miR-1286
hsa-miR-519b-5p hsa-miR-3120-5p hsa-miR-6829-3p hsa-miR-4324 hsa-miR-626 hsa-miR-185-5p hsa-miR-378c hsa-miR-6757-3p hsa-miR-593-5p hsa-miR-5094 hsa-miR-574-5p hsa-miR-4287 hsa-miR-409-5p hsa-miR-4699-3p hsa-miR-6070 hsa-miR-7108-5p hsa-miR-93-3p hsa-miR-5696 hsa-miR-6165 hsa-miR-4734 hsa-miR-4266 hsa-miR-4527 hsa-miR-21-3p hsa-miR-509-3p hsa-miR-3928-3p
hsa-miR-1299 hsa-miR-1272 hsa-miR-4659b-3p hsa-miR-4538 hsa-miR-190a-3p hsa-miR-1182 hsa-miR-1913 hsa-miR-6747-3p hsa-miR-603 hsa-miR-4265 hsa-miR-519a-5p hsa-miR-5002-3p hsa-let-7i-5p hsa-miR-3617-5p hsa-miR-3127-5p hsa-miR-33a-5p hsa-miR-4662b hsa-miR-6775-3p hsa-miR-548h-5p hsa-miR-1305 hsa-miR-3648 hsa-miR-182-3p hsa-miR-548ae-5p hsa-miR-6077 hsa-miR-3189-5p
hsa-miR-449b-3p hsa-miR-4662a-5p hsa-miR-26b-5p hsa-miR-4740-3p hsa-miR-1911-5p hsa-miR-4491 hsa-miR-8065 hsa-miR-378a-3p hsa-miR-655-5p hsa-miR-1287-5p hsa-miR-637 hsa-miR-4448 hsa-miR-4262 hsa-miR-3150b-3p hsa-miR-526b-3p hsa-miR-345-5p hsa-miR-4664-3p hsa-miR-380-3p hsa-miR-4447 hsa-miR-6866-5p hsa-miR-7106-5p hsa-miR-8059 hsa-miR-219a-5p hsa-miR-548a-3p hsa-miR-4701-3p
hsa-miR-607 hsa-miR-6890-3p hsa-miR-518f-5p hsa-miR-548z hsa-miR-142-5p hsa-miR-6776-5p hsa-miR-212-3p hsa-miR-96-5p hsa-miR-6815-3p hsa-miR-1293 hsa-miR-1260b hsa-miR-4784 hsa-miR-6083 hsa-miR-7156-3p hsa-miR-6795-5p hsa-miR-548am-5p hsa-miR-606 hsa-miR-1288-3p hsa-miR-16-5p hsa-miR-659-3p hsa-miR-548ap-3p hsa-miR-599 hsa-miR-934 hsa-miR-346 hsa-miR-551a
hsa-miR-4745-5p hsa-miR-8062 hsa-miR-7111-5p hsa-miR-4796-3p hsa-miR-3147 hsa-miR-187-5p hsa-miR-5589-3p hsa-miR-19a-5p hsa-miR-1247-3p hsa-miR-4658 hsa-miR-140-3p hsa-miR-5194 hsa-miR-4423-3p hsa-miR-6800-3p hsa-miR-4490 hsa-miR-507 hsa-miR-3140-3p hsa-miR-891a-5p hsa-miR-181d-5p hsa-miR-676-5p hsa-miR-6513-3p hsa-miR-431-5p hsa-miR-524-5p hsa-miR-299-5p hsa-miR-182-5p
hsa-miR-181a-2-3p hsa-miR-377-5p hsa-miR-1184 hsa-miR-3143 hsa-miR-4446-3p hsa-miR-376a-3p hsa-miR-489-3p hsa-miR-6800-5p hsa-miR-128-1-5p hsa-miR-6798-5p hsa-miR-520a-5p hsa-miR-563 hsa-miR-3978 hsa-miR-7706 hsa-miR-5090 hsa-miR-4329 hsa-miR-7156-5p hsa-miR-653-3p hsa-miR-3659 hsa-miR-1288-5p hsa-miR-376a-2-5p hsa-miR-522-3p hsa-miR-4632-5p hsa-miR-3689b-3p hsa-miR-892c-5p
hsa-miR-23a-5p hsa-miR-6779-3p hsa-miR-3121-3p hsa-miR-4804-3p hsa-miR-598-3p hsa-miR-6784-5p hsa-miR-6765-5p hsa-miR-6885-5p hsa-miR-6845-3p hsa-miR-7154-5p hsa-miR-650 hsa-miR-600 hsa-miR-6818-5p hsa-miR-6715b-5p hsa-miR-363-5p hsa-miR-6818-3p hsa-miR-8071 hsa-miR-6820-5p hsa-miR-548g-5p
